SUMO-specific endopeptidase activity
Xenopus tropicalis, Gene Ontology annotations

Catalysis of the hydrolysis of peptide bonds between an alpha-carboxyl group and an alpha-amino group within the small conjugating protein SUMO.

Identifier: GO:0070139
Parent terms: is a ubiquitin-like protein-specific endopeptidase activity
Aspect: molecular function
Evidence codes: IBA biological aspect of ancestor

Genes annotated directly (2):
- senp6 (SUMO specific peptidase 6): enables, IBA
- senp7 (SUMO specific peptidase 7): enables, IBA
